Organism: Homo sapiens
Source: Harmonizome dataset DISEASES Curated Gene-Disease Association Evidence Scores
Set type: disease
Association: gene-disease associations by integrating evidence from manual literature curation
Measurement: association by literature curation

Genes (7):
- EXT1 (exostosin glycosyltransferase 1)
- EXT2 (exostosin glycosyltransferase 2)
- SOST (sclerostin)
- SQSTM1 (sequestosome 1)
- TNFRSF11A (TNF receptor superfamily member 11a)
- TNFRSF11B (TNF receptor superfamily member 11b)
- TRPS1 (transcriptional repressor GATA binding 1)

Set: hyperostosis
A bone remodeling disease that results in an abnormal growth of located_in bone. (Human Disease Ontology, DOID_205)
